Organism: Candida albicans SC5314
Source: Candida Genome Database phenotype annotations

Genes whose perturbation gives this phenotype (1):
- TAC1 (Tac1p): null, homozygous diploid, classical genetics PMID:20086148

Phenotype: resistance to chemicals: decreased (azoles)
Parent terms: is a resistance to chemicals: decreased
